Organism: Xenopus laevis
Source: Alliance of Genome Resources disease annotations
Evidence codes: IEA electronic annotation

Associated genes (4):
- mau2.L (MAU2, sister chromatid cohesion factor L homeolog): implicated via orthology, IEA based on MAU2 (Hsa)
- mau2.S (MAU2, sister chromatid cohesion factor S homeolog): implicated via orthology, IEA based on MAU2 (Hsa)
- nipbl.L (NIPBL, cohesin loading factor L homeolog): implicated via orthology, IEA based on NIPBL (Hsa)
- nipbl.S (NIPBL, cohesin loading factor S homeolog): implicated via orthology, IEA based on NIPBL (Hsa)

Further genes annotated to more specific terms (9):
brd4.L brd4.S hdac8.L rad21.L rad21.S smc1a.L smc1a.S smc3.L smc3.S

Disease: Cornelia de Lange syndrome
A syndrome that is characterized by slow growth before and after birth, intellectual disability that is usually severe to profound, skeletal abnormalities involving the arms and hands, and distinctive facial features.
Identifier: DOID:11725
Synonyms: BDLS; Brachmann De Lange syndrome; CDL; CDLS; de Lange's syndrome; de Lange syndrome
Parent terms: is a monogenic disease; is a chromosomal disease; is a intellectual disability; is a syndrome; is a Multiple Abnormalities
Child terms with annotated genes: Cornelia de Lange syndrome 6 (2); Cornelia de Lange syndrome 1 (2); Cornelia de Lange syndrome 2 (2); Cornelia de Lange syndrome 3 (2); Cornelia de Lange syndrome 4 (2); Cornelia de Lange syndrome 5 (1)
